Organism: Rattus norvegicus
Source: Alliance of Genome Resources disease annotations
Evidence codes: IEP expression pattern

Associated genes (1):
- Slc17a8 (solute carrier family 17 member 8): marker, IEP PMID:22160634

Disease: trichinosis
A parasitic helminthiasis infectious disease that involves parasitic infection of animals and humans by Trichinella spiralis, Trichinella nativa or Trichinella britovi. Intestinal invasion causes diarrhea, abdominal pain and vomiting. Larval migration into muscle tissues can cause periorbital and facial edema, conjunctivitis, fever, myalgias, splinter hemorrhages, rashes, and blood eosinophilia. Myocarditis, central nervous system involvement, and pneumonitis can also occur.
Identifier: DOID:9784
Synonyms: human trichinelloses; Human Trichinellosis; trichinella spiralis infection; Trichinelliases; Trichinelliasis; Trichinelloses
Parent terms: is a Enoplida Infections
